Disease: Polyuria
Species: Rattus norvegicus
Database: Rat Genome Database disease ontology annotations
Description: Urination of a large volume of urine with an increase in urinary frequency, commonly seen in diabetes (DIABETES MELLITUS; DIABETES INSIPIDUS).
Identifier: DOID:9005274
Synonyms: Polyurias
Parent terms: is a Urination Disorders; is a Urological Manifestations
Evidence codes: IAGP association of genotype and phenotype; ISO sequence orthology

Genes annotated directly (23):
- Pdx1 (pancreatic and duodenal homeobox 1): ISO from ClinVar PMID:25741868
- Clcnkb (chloride voltage-gated channel Kb): ISO from ClinVar PMID:25741868
- Cyp11b3 (cytochrome P450, family 11, subfamily b, polypeptide 3): ISO from ClinVar PMID:15240589
- Aqp2 (aquaporin 2): IAGP PMID:10919858
- Ugt1a1 (UDP glucuronosyltransferase family 1 member A1): IAGP PMID:20323028
- Setd5 (SET domain containing 5): ISO from ClinVar PMID:28492532
- Slc12a1 (solute carrier family 12 member 1): ISO from ClinVar PMID:25741868
- Clcn5 (Cl-/H+ antiporter 5): ISO from ClinVar
- Wfs1 (wolframin ER transmembrane glycoprotein): ISO from ClinVar PMID:19042979
- Prkca (protein kinase C, alpha): ISO from CTD PMID:25006961
- Avp (arginine vasopressin): IAGP PMID:10919858; ISO from CTD PMID:11012637
- Lep (leptin): ISO from CTD PMID:25086370
- Ugt1a1<j>: IAGP PMID:20323028
- Ptges (prostaglandin E synthase): ISO from CTD PMID:19692487
- Atp6v0a4 (ATPase H+ transporting V0 subunit a4): ISO from ClinVar PMID:25741868
- Avpr2 (arginine vasopressin receptor 2): ISO from ClinVar PMID:10770218
- Abcc8 (ATP binding cassette subfamily C member 8): ISO from ClinVar PMID:10204114
- Oxt (oxytocin/neurophysin I prepropeptide): ISO from CTD PMID:20649851
- Lepr (leptin receptor): ISO from CTD PMID:30689163
- Hnf4a (hepatocyte nuclear factor 4, alpha): ISO from ClinVar PMID:10768098
- Kcnq4 (potassium voltage-gated channel subfamily Q member 4): ISO from ClinVar PMID:25741868
- Avp<di>: IAGP PMID:10919858
- Insr (insulin receptor): ISO from ClinVar PMID:25741868
